# Apelin receptor

Organism: Homo sapiens
Source: HGNC gene groups

Members (1):
- APLNR (apelin receptor)

Identifier: HGNC group 2067
Parent terms: subgroup of Peptide receptors
